microRNA set: POZ domain binding (GO:0031208)
Species: Homo sapiens
Database: miEAA, GO Annotations indirect mature

microRNAs (94):
- hsa-let-7b-5p
- hsa-miR-101-3p
- hsa-miR-10a-5p
- hsa-miR-1225-3p
- hsa-miR-1233-3p
- hsa-miR-1265
- hsa-miR-1266-3p
- hsa-miR-130a-3p
- hsa-miR-130b-3p
- hsa-miR-140-3p
- hsa-miR-15a-5p
- hsa-miR-15b-5p
- hsa-miR-16-5p
- hsa-miR-186-5p
- hsa-miR-18a-3p
- hsa-miR-192-5p
- hsa-miR-195-5p
- hsa-miR-203a-3p
- hsa-miR-2053
- hsa-miR-218-5p
- hsa-miR-301a-3p
- hsa-miR-301b-3p
- hsa-miR-302a-3p
- hsa-miR-302b-3p
- hsa-miR-302c-3p
- hsa-miR-302d-3p
- hsa-miR-302e
- hsa-miR-30e-5p
- hsa-miR-3119
- hsa-miR-3120-3p
- hsa-miR-3177-5p
- hsa-miR-339-5p
- hsa-miR-3529-5p
- hsa-miR-3613-5p
- hsa-miR-3620-3p
- hsa-miR-3666
- hsa-miR-372-3p
- hsa-miR-373-3p
- hsa-miR-379-5p
- hsa-miR-383-5p
- hsa-miR-3919
- hsa-miR-424-5p
- hsa-miR-425-5p
- hsa-miR-4282
- hsa-miR-4287
- hsa-miR-4295
- hsa-miR-4451
- hsa-miR-4469
- hsa-miR-4477a
- hsa-miR-4524a-5p
- hsa-miR-4524b-5p
- hsa-miR-4536-5p
- hsa-miR-454-3p
- hsa-miR-4635
- hsa-miR-4650-3p
- hsa-miR-4668-3p
- hsa-miR-4685-3p
- hsa-miR-4705
- hsa-miR-4715-5p
- hsa-miR-4756-3p
- hsa-miR-4764-5p
- hsa-miR-4772-5p
- hsa-miR-488-3p
- hsa-miR-497-5p
- hsa-miR-503-5p
- hsa-miR-510-3p
- hsa-miR-511-3p
- hsa-miR-5197-3p
- hsa-miR-519a-3p
- hsa-miR-519b-3p
- hsa-miR-519c-3p
- hsa-miR-520a-3p
- hsa-miR-520b-3p
- hsa-miR-520c-3p
- hsa-miR-520d-3p
- hsa-miR-520e-3p
- hsa-miR-548b-3p
- hsa-miR-569
- hsa-miR-591
- hsa-miR-646
- hsa-miR-6507-5p
- hsa-miR-670-5p
- hsa-miR-6734-3p
- hsa-miR-6784-3p
- hsa-miR-6807-5p
- hsa-miR-6838-5p
- hsa-miR-6845-3p
- hsa-miR-6862-3p
- hsa-miR-6865-3p
- hsa-miR-6875-3p
- hsa-miR-7113-3p
- hsa-miR-875-5p
- hsa-miR-93-5p
- hsa-miR-99a-5p
